Highly expressed in Mesenchymal stem cell derived spinal cord
Rattus norvegicus, miEAA, Cellular miRNAome Highly expressed mature

microRNAs (12):
rno-let-7c-5p rno-miR-99b-5p rno-miR-92a-3p rno-miR-222-3p rno-miR-92b-3p rno-miR-100-5p rno-miR-30a-5p rno-miR-22-3p rno-miR-191a-5p rno-miR-127-3p rno-miR-10a-5p rno-miR-125b-5p
